Organism: Rattus norvegicus
Source: Gene Ontology annotations
Aspect: molecular function
Evidence codes: IEA electronic annotation

Genes annotated directly (1):
- Aicda (activation-induced cytidine deaminase): enables, IEA

Further genes annotated to more specific terms (25):
Apobec2 Apobec1 Ampd1 Cda Gch1 Dctd Ada Gda Lacc1 Mthfd1-ps1 Mthfd2l Apobec3 Cdadc1 Atic Mthfd1 Adarb2 Ampd3 Adar Adarb1 Ampd2 Mthfd2 Adat1 Adad1 Adat2 Adad2

GO term: hydrolase activity, acting on carbon-nitrogen (but not peptide) bonds, in cyclic amidines
Catalysis of the hydrolysis of any non-peptide carbon-nitrogen bond in a cyclic amidine, a compound of the form R-C(=NH)-NH2.
Identifier: GO:0016814
Parent terms: is a hydrolase activity, acting on carbon-nitrogen (but not peptide) bonds
Child terms with annotated genes: adenosine deaminase activity (9); cytidine deaminase activity (6); dCMP deaminase activity (2); dCTP deaminase activity (1); guanine deaminase activity (1); cyclohydrolase activity (6); 2'-deoxyadenosine deaminase activity (1); adenosine-phosphate deaminase activity (3)
